Deinagkistrodon acutus: curated Gene Ontology annotations
Source: UniProt-GOA
Evidence codes: EXP inferred from experiment; IDA direct assay; ISS sequence or structural similarity; TAS traceable author statement

venom-mediated hemorrhage (biological process, GO:0044358)
- Q9PW35 (Snake venom metalloproteinase acutolysin-A): involved in, TAS PMID:9784374

extracellular region (cellular component, GO:0005576)
- P0DJH3 (Zinc metalloproteinase-disintegrin-like AAV1): located in, EXP PMID:17029743
- Q9PW35: located in, IDA PMID:10482389
- wbfib4 (Zinc metalloproteinase/disintegrin): located in, ISS
- Q1ZY03 (Basic phospholipase A2 DAV-N6): located in, EXP PMID:15032748
- wbfib (Snake venom metalloproteinase aculysin-1): located in, ISS
- A2TK72 (Zinc metalloproteinase recombinant fibrinogenase II): located in, ISS
- O57385 (Basic phospholipase A2 homolog acutohaemolysin): located in, EXP PMID:10930841
- Q9PW36 (Snake venom metalloproteinase acutolysin-C): located in, ISS
- Q9W6M5 (Zinc metalloproteinase-disintegrin-like acurhagin): located in, ISS
- P60244 (Snake venom metalloproteinase acutolysin-C): located in, ISS

L-amino-acid oxidase activity (molecular function, GO:0001716)
- P0DI85 (L-amino-acid oxidase ACTX-8): enables, ISS

calcium ion binding (molecular function, GO:0005509)
- Q9PW35: enables, IDA PMID:9784374
- wbfib4: enables, ISS
- wbfib: enables, ISS
- Q9PW36: enables, ISS
- Q9W6M5: enables, ISS
- P60244: enables, ISS

metalloendopeptidase activity (molecular function, GO:0004222)
- Q9PW35: enables, TAS PMID:9784374

toxin activity (molecular function, GO:0090729)
- Q9PW35: enables, TAS PMID:9784374

zinc ion binding (molecular function, GO:0008270)
- Q9PW35: enables, IDA PMID:9784374
- wbfib4: enables, ISS
- wbfib: enables, ISS
- Q9PW36: enables, ISS
- Q9W6M5: enables, ISS
- P60244: enables, ISS
